# protein localization to nucleoplasm

Organism: Macaca mulatta
Source: Gene Ontology annotations
Aspect: biological process
Evidence codes: IEA electronic annotation

A process in which a protein is transported to, or maintained in, a location within the nucleoplasm.

Genes annotated directly (2):
- FYRD1 (FYRN and FYRC domains INO80 complex interactor 1): involved in, IEA
- NOP53 (NOP53 ribosome biogenesis factor): involved in, IEA

Further genes annotated to more specific terms (1):
WRAP53

Identifier: GO:1990173
Synonyms: protein localisation to nucleoplasm
Parent terms: is a protein localization to nucleus
Child terms with annotated genes: protein localization to nuclear body (1)
